# Human Exc L3-5 RORB LNX2

Organism: Homo sapiens
Source: Enrichr library Allen Brain Atlas 10x scRNA 2021
Set type: marker genes of a cell type
Resource: https://portal.brain-map.org/

Up-regulated or higher (33):
ARF5, ATP5MJ, AZIN2, BRD4, CCND3, CCSAP, CFL1, CTBP2, EDRF1, EFNB2, ELAPOR1, ENSA, FAM163B, FIG4, FLOT1, GK, HARS1, HPCA, IFIT1, ITPK1, KDM7A, LIPA, LNX2, LOC105379011, PAIP2,
PARVA, SGTB, SMYD2, STAU1, TMSB10, TXNL1, WSB2, ZBTB44

Down-regulated or lower (8):
- INPP4B (inositol polyphosphate-4-phosphatase type II B)
- KIAA1217 (KIAA1217)
- PDE8B (phosphodiesterase 8B)
- PLCB4 (phospholipase C beta 4)
- ROBO1 (roundabout guidance receptor 1)
- RPS6KA2 (ribosomal protein S6 kinase A2)
- ZNF385D (zinc finger protein 385D)
- ZNF804A (zinc finger protein 804A)
